Disease: Pseudohypoaldosteronism, Type I
Species: Homo sapiens
Database: DisGeNET, all sources
UMLS: C0268436
Class: Disease or Syndrome

Score 0.3 or more (10):
SCNN1G, SCNN1B, NR3C2, SCNN1A, GNAS, STX16, KLHL3, WNK1, WNK4, GNAS-AS1

Score below 0.1, mostly text-mined (9):
REN, ELK3, EPHB1, LBR, NEDD4, S100A6, SGK1, SLC6A2, CLDN8
